Set: LCAD deficiency
Species: Homo sapiens
Database: Enrichr library Rare Diseases AutoRIF ARCHS4 Predictions
Set type: genes associated with a disease
Resource: https://amp.pharm.mssm.edu/geneshot/

Genes (200):
USP19, DVL1, SCRIB, BLTP2, TRAF7, GRINA, LRP5, PRPF19, NHSL3, CEP170B, NCOR2, SLC25A10, FBXW5, FASN, SLC26A7, SMARCD2, PPP6R1, CENPB, SBNO2, SH3GLB2, INTS1, FGFRL1, SPINT1, ELMO3, SYMPK,
KIF1C, SLC4A2, LAMA5, CAPN1, ESRP2, PTBP1, ABCD1, AGPAT3, TBC1D9B, MYO1C, NFE2L1, PHRF1, ITPR3, AGRN, TMEM250, INF2, MYH14, SACK1H, CNOT3, UPF1, ACACB, EVPL, CANT1, MAOA, DNM2,
POR, SMG5, DGAT2, MINK1, TJP2, ZNF598, TMEM129, CERS2, PTPA, TRIP10, TAOK2, CIDEC, DUS1L, EIF3B, GANAB, RUSF1, ARHGEF5, PLEKHG6, SNRNP70, LDHD, FOXE1, ZNF865, KDM5C, EPHX1, SLC1A5,
PLXNB2, GAK, EPS8L2, HNRNPL, PNPLA2, TMBIM1, GPD1, ARHGEF16, FAM120A, ADIPOR2, RXRA, APH1A, INPPL1, FBXL6, SLC12A7, CNOT12, HIRA, SCD, SSH3, ANAPC2, PC, NUMA1, SDF4, PCYT2, AKT1S1,
GIPC1, FBRS, ZSWIM8, MFN2, MOGS, SRF, JUP, AOC3, PPP1R16A, KIAA2013, MAFK, MGAT4B, NPLOC4, OGDH, PRRC2A, LONP1, CAPN15, SMPD4, CLPTM1, ERGIC1, CAPNS1, NELFB, FLII, BCL9L, U2AF2,
ZNF316, VWA1, PCNX3, ZDHHC5, SPINT2, LPCAT3, ITPKC, SEC16A, LSR, PIM3, PKP3, ALDH4A1, NOP9, SZRD1, GCN1, REPIN1, RETSAT, SLC38A10, TMEM63B, ANXA11, PIEZO1, MAN2C1, ILRUN, TRIM28, CLDN4,
GPAM, BAG6, SCAF1, TICAM1, PPIF, EPHB4, PACSIN3, AKT1, GNB2, MKNK2, EIF4G1, KHNYN, ZBTB42, C14orf180, DLST, MEPCE, ST14, RHOT2, SUPT6H, IRAK1, CDH1, ERF, ME1, ACTN4, NUCB1,
CORO1B, ESRRA, TSHR, FASTK, STBD1, ACSS2, AGPAT2, SBF1, RAB1B, GAA, SLC25A1, EPN3, SLC2A4RG, SUPT5H, ADAM15, CLUH, TMEM259, HDGF, CDC42BPG, SLC27A4, CHMP4B, NAGLU, MAPKAPK2, OGFR, BOK
